Phenotype: Palmoplantar hyperhidrosis
Species: Homo sapiens
Database: Human Phenotype Ontology gene annotations
Description: An abnormally increased perspiration on palms and soles.
Identifier: HP:0007410
Synonyms: Excessive sweating of palms and soles; Hyperhidrosis of palms and soles
Parent terms: is a Palmar hyperhidrosis; is a Abnormality of the plantar skin of foot

Genes with this phenotype in their diseases (14):
- CDSN (corneodesmosin): peeling skin syndrome 1 (OMIM:270300, 2/4)
- KRT16 (keratin 16): Pachyonychia congenita (ORPHA:2309, frequent)
- MBTPS2 (membrane bound transcription factor peptidase, site 2): Mutilating palmoplantar keratoderma with periorificial keratotic plaques (ORPHA:659, very frequent)
- CTSB (cathepsin B): keratolytic winter erythema (OMIM:148370)
- SERPINB7 (serpin family B member 7): palmoplantar keratoderma, Nagashima type (OMIM:615598, 11/13)
- WNT10A (Wnt family member 10A): tooth agenesis, selective, 4 (OMIM:150400, 3/11); odonto-onycho-dermal dysplasia (OMIM:257980, 1/3)
- KRT6B (keratin 6B): pachyonychia congenita 2 (OMIM:167210); Pachyonychia congenita (ORPHA:2309, frequent)
- PERP (p53 apoptosis effector related to PMP22): Mutilating palmoplantar keratoderma with periorificial keratotic plaques (ORPHA:659, very frequent)
- CFTR (CF transmembrane conductance regulator): Aquagenic palmoplantar keratoderma (ORPHA:498359, frequent)
- PLAA (phospholipase A2 activating protein): neurodevelopmental disorder with progressive microcephaly, spasticity, and brain anomalies (OMIM:617527, 6/7)
- KRT6A (keratin 6A): Pachyonychia congenita (ORPHA:2309, frequent)
- KRT17 (keratin 17): pachyonychia congenita 2 (OMIM:167210); Pachyonychia congenita (ORPHA:2309, frequent)
- TRPV3 (transient receptor potential cation channel subfamily V member 3): Mutilating palmoplantar keratoderma with periorificial keratotic plaques (ORPHA:659, very frequent)
- RSPO1 (R-spondin 1): palmoplantar keratoderma-XX sex reversal-predisposition to squamous cell carcinoma syndrome (OMIM:610644)
